Organism: Homo sapiens
Source: Enrichr library Elsevier Pathway Collection
Set type: genes taking part in a curated pathway
Resource: http://www.transgene.ru/disease-pathways/

Genes (15):
CFTR, EGR2, GCH1, HNF1A, INS, KL, PAH, PCBD1, PRLR, PTS, QDPR, SOSTDC1, SPR, TNFSF11, TTR

Gene set: Proteins Involved in Phenylketonuria
